# CCDC115

Organism: Homo sapiens
Source: Enrichr library BioPlex 2017
Set type: proteins that physically interact with the named protein or belong to its complex
Resource: http://bioplex.hms.harvard.edu/

Genes (11):
ATP6AP2, ATP6V0A2, ATP6V0D1, ATP6V0D2, ATP6V0E1, C3AR1, KIAA2013, MUC1, PLXDC2, TSPAN17, VMA12
